Organism: Homo sapiens
Source: miEAA, NPInter precursor

microRNAs (2):
- hsa-mir-107
- hsa-mir-196a-2

microRNA set: FAM210A
